# fatty acid beta-oxidation using acyl-CoA dehydrogenase

Organism: Aspergillus nidulans FGSC A4
Source: Gene Ontology annotations
Aspect: biological process
Evidence codes: IBA biological aspect of ancestor; IEA electronic annotation; IMP mutant phenotype; ISA sequence alignment

A fatty acid beta-oxidation pathway in which the initial step of each oxidation cycle, which converts an acyl-CoA to a trans-2-enoyl-CoA, is catalyzed by acyl-CoA dehydrogenase; the electrons removed by oxidation pass through the respiratory chain to oxygen and leave H2O as the product. Fatty acid beta-oxidation begins with the addition of coenzyme A to a fatty acid, and ends when only two or three carbons remain (as acetyl-CoA or propionyl-CoA respectively).

Genes annotated directly (4):
- ANIA_00824 (protein scdA): acts upstream of or within, IMP PMID:17656140; ISA PMID:15554960
- ANIA_10278 (electron transfer flavoprotein subunit beta/FixA family protein): involved in, IBA; IEA
- ANIA_10512 (thiolase family protein): acts upstream of or within, ISA PMID:15554960
- echA (enoyl-CoA hydratase echA): acts upstream of or within, ISA PMID:15554960

Genes annotated directly: involved in, IBA (13):
- ANIA_01699 (putative acyl-CoA dehydrogenase)
- ANIA_02264 (uncharacterized protein)
- ANIA_02762 (acyl-CoA dehydrogenase)
- ANIA_03880 (acyl-CoA dehydrogenase family protein)
- ANIA_05270 (acyl-CoA dehydrogenase family protein)
- ANIA_05287 (uncharacterized protein)
- ANIA_06394 (acyl-CoA dehydrogenase family protein)
- ANIA_06699 (electron transfer flavoprotein subunit alpha/FixB family protein)
- ANIA_06761 (acyl-CoA dehydrogenase family protein)
- ANIA_07320 (acyl-CoA dehydrogenase family protein)
- ANIA_09162 (acyl-CoA dehydrogenase family protein)
- ANIA_10834 (uncharacterized protein)
- apdG

Identifier: GO:0033539
Parent terms: is a fatty acid beta-oxidation
